Disease: Adrenoleukodystrophy
Species: Homo sapiens
Database: Comparative Toxicogenomics Database
Identifier: MESH:D000326

Marker or mechanism genes (6):
- PEX13 (peroxisomal biogenesis factor 13): PMID 10441568
- PEX26 (peroxisomal biogenesis factor 26): PMID 12851857
- SOD2 (superoxide dismutase 2): PMID 16319717
- IFNG (interferon gamma): PMID 16319717
- ABCD1 (ATP binding cassette subfamily D member 1): PMID 16319717, 17602313, 22057157
- HMOX1 (heme oxygenase 1): PMID 16319717
